Organism: Mus musculus
Source: Enrichr library Allen Brain Atlas
Set type: genes expressed above or below the brain average in a brain structure
Resource: http://www.brain-map.org/

Up-regulated or higher (301):
2510039O18Rik, Aass, Abca5, Abcg8, Acoxl, Adam7, Adam9, Adamts20, Adamts5, Adamts6, Adap2, Afm, Agtr1a, Ak3, Ankrd60, Apoa4, Arhgap30, Arl13b, Arl9, Arsi, Ascc3, Atp1a4, Atp6v0d2, Bcar3, Best2,
Bhmt2, Brms1, C11ORF70, C12ORF73, C14ORF39, C15ORF48, C16ORF54, C16ORF95, C16ORF96, C18ORF25, C19ORF81, C1ORF100, C1ORF53, C6ORF136, C8ORF33, C9ORF89, Ca13, Capg, Carns1, Cavin4, Cbx1, Ccdc158, Ccl1, Cd177, Cdc20,
Cdca4, Cenpk, Chd1, Chrne, Cib4, Cimip2b, Cldn17, Clvs1, Cnot6, Cops7b, Cox18, Cr1l, Crbn, Cyp26b1, CYP2C18, Cyp2r1, Dcaf4, Ddx4, Dkc1, Dkk1, Dnase1, Dock8, Duoxa1, Dusp28, E2f4,
Epha2, Erbb3, Erich6b, Etv3, Exoc3, F2r, F2rl2, Fam76b, Fan1, Fap, Fastkd3, Fbln2, Fezf1, Ffar2, Flvcr1, Flvcr2, Fosl1, Fzd4, Gas2, Gata5, Gbp2, Gcm1, Gemin7, Gfus, Gk2,
Glod5, Glud1, Glyat, Gmeb2, Gna13, Gnat1, Gp2, Gp6, Gp9, Gpr21, Grik4, Gstcd, Guca2a, Gzmk, H2aj, Hars2, Hat1, Hepacam, HIST2H2BF, Hormad2, Hoxa3, Hoxa5, Hoxa7, Hoxb1, Hoxb5,
Hoxc9, Hoxd3, Hpd, Hsd17b1, Hspb6, Ikzf1, Ikzf3, Ikzf4, Il12rb2, Il1f10, Il36b, Iqcb1, Iqsec3, Itgbl1, Jpt2, Kcnk5, Kctd5, Kera, KIAA0825, Kl, Krt81, KRTAP13-2, Lcn12, Nrl, Lcn6,
Lgr6, Lim2, Loxl2, Lpar6, Lrch1, Lrrk1, Lsm6, Lyg1, Lyzl6, Magee2, Map3k14, Marchf3, Mbd3l1, Med21, Mlxipl, Mmp25, Mmp8, Mnd1, Mogs, Morc4, Mpzl3, Mrrf, Ms4a7, Nfam1, Nfkb2,
Nmu, Nppc, Nrtn, Nsun6, Nup210l, Oit3, Olfml1, Osbpl1a, Osgepl1, Otor, Patl2, Pawr, Pax1, Pcdh9, Pcdhb11, Pcsk4, Pde1c, Pdp2, Pfkfb1, Pgap1, Pglyrp1, Pgpep1, Pgs1, Pinx1, Pla2g12a,
Plcd4, Pld5, Pnliprp1, Poc1b, Polg2, Polm, Prf1, Prim1, Prkcq, Prox2, Prss35, Prss42, Ptgfr, Pthlh, Ptpn7, Pwwp3a, Pwwp3b, Rasal3, Rbm47, Rilp, Rnase11, Rnaseh2a, Robo4, Rrh, Rspo4,
Rsu1, Rtl3, Runx3, Sart1, Sema5b, Sertad3, Sfmbt2, Shcbp1, Shh, Shld2, Shroom2, Slc12a9, Slc18a3, Slc45a4, Slc7a13, Slco1c1, Sned1, Sowahd, Sp6, Spata20, Spns3, Spz1, Stat5a, Stk36, Stk4,
Suox, Svopl, Tab1, Taf13, Taf2, TAS2R41, Tbc1d16, Tc2n, Tex9, Thnsl1, Thumpd2, Timm17a, Tlcd3a, Tmc7, Tmed6, TMEM110-MUSTN1, Tmem168, Tmem171, Tmie, Tnfsf12, Tnfsf13b, Tnni2, Tnrc18, Tomm40, Topors,
Tram1l1, Trim31, Trmt2b, Troap, Tsc22d4, Ttc24, Txlng, Ubac1, Ubxn7, Uck2, Usp36, Vax2, Wfdc9, Wnt5b, Zbtb37, Zc3h6, Zc3h8, Zcchc4, Zfp354c, Zfp473, Zfp592, Zfp638, ZNF384, ZNF438, ZNF595,
ZNF729

Down-regulated or lower (300):
Acsl5, Adgrg1, Adgrg6, Adhfe1, Adipoq, Aimp1, Aire, Aknad1, Anks4b, Apbb3, App, Arl2bp, Arl3, Arl4c, Arl5c, Arl6ip5, Armcx2, Atg2b, Atp6v0b, Atp6v0d1, Atp6v1e1, Atp6v1f, Atp6v1h, Atxn7, Banf1,
Bbs2, Bex1, Blcap, Brms1l, C19ORF43, C3ORF33, C4ORF29, C5ORF34, C5ORF51, C6ORF222, C6ORF62, C7ORF43, Cabin1, Cby1, Cct5, Cdadc1, Cert1, Cgref1, Chl1, Chmp2a, Cirsr, Ckb, Cldn5, Clp1, Col6a2,
Commd10, Copz1, Crtc3, Csnk1e, Ctbp1, Ctps1, Cyc1, Daam1, Dcaf13, Dctn3, Dctn4, Ddx24, Disp2, Dmtf1, Dnajc10, Dnajc15, Dnajc6, Dohh, Dtx1, Dvl1, Dynlrb1, Ebpl, Eea1, Eif2b2, Eif3i,
Elavl2, Elf1, Eme1, Enpp5, Exoc3l, Fam110a, Fam169a, Fank1, Fbxo9, Fga, Flrt1, Fmo2, Foxo3, Frmd4a, Fry, Fxr1, Gal3st1, Gapdh, Gart, Gdf3, Glt6d1, Gnl3l, Got1, Gpat3, Gps1,
Gramd1a, Grn, Gstp1, Guk1, Hcfc1, Hnrnpk, Hsp90aa1, Htatsf1, Hyou1, Ilf3, Ints12, Ipo4, Ipo5, Irak1, Kbtbd2, Khdrbs1, KIAA0226, Kin, Klhl17, Kpnb1, Krabd3, Lactb2, Lin37, Llph, Lmtk3,
Lpar2, Lrp8, Lrrc45, Lrrn3, Luc7l, Mansc1, Marchf10, Mars1, Mat2a, Mau2, Mbd3, Mcph1, Mdh2, Me2, Mea1, Men1, Mettl1, Mettl13, Mid1, Mpi, Mpv17l2, Mrpl17, Mrpl21, Mrpl4, Mrps26,
Mrps27, Mtch1, Mttp, Mus81, Nacc1, Nbea, Ncdn, Ncoa3, Ndel1, Ndufa9, Nectin2, Neil1, Nell2, Neu4, Neurog1, Nipal3, Nob1, Ntsr2, Nudt14, Ocln, Or11h6, Or4q3, Osbpl5, Otos, Oxsr1,
Palm, Pcbp4, Pcgf1, Pea15a, Pfdn5, Pfkm, Phf13, Phlda1, Pip4k2b, Pitpnm1, Pkm, Plekha7, Polb, Polr1d, Ppp1r37, Ppp1r9a, Ppp4r4, Prep, Prickle2, Prmt6, Rab11b, Rab11fip3, Rab13, Rab31, Rab3gap2,
Ranbp1, Ranbp10, Rbm34, Rce1, Rchy1, Reps1, Rfwd3, Rnf14, Snurf, Rpl11, Rpl13, Rpl13a, Rpl19, Rpl28, Rpl31, Rps11, Rps14, Rps15a, RSPH3, Rtn1, S1pr1, Scap, Selenom, Selenow, Sfi1,
Sfxn3, Sgms1, Sh2b1, She, Shprh, Sim2, Slain1, Slc16a13, Slc1a5, Slc25a11, Slc25a27, Smarcd3, Smg7, Sncb, Sncg, Snrpb2, Snrpn, Snx13, Sorl1, Sos1, Spcs1, Spryd3, Srp72, Ssr4, St13,
St18, Stau2, Stim1, Stx11, Stx5a, Sun1, Susd4, Syngr1, Syvn1, Tcta, Tecr, Tfam, Thoc3, Tle3, Tln1, Tmeff2, Tmem38a, Tmem50a, Tmem63b, Tmx2, Tnfaip8l1, Tnr, Tor2a, Tpr, Trim32,
Trim39, Trmt2a, Trpt1, Tspoap1, Ttk, Ttll9, Tubgcp3, Ube2a, Upf1, Upk3a, Uqcr11, Uqcrc1, Usp4, Vps33a, Vtn, Wdr48, Wrnip1, Xiap, Ywhag, Zfp462, Zfp647, ZNF236, ZNF25, ZNF780A, Zwint

Gene list: r11 alar plate
